# GABA aminotransferase deficiency

Organism: Danio rerio
Source: Alliance of Genome Resources disease annotations
Evidence codes: IEA electronic annotation

A gamma-amino butyric acid metabolism disorder that is characterized by a defect in the gene coding for gamma-aminobutyrate transaminase, which is responsible for catabolism of gamma-aminobutyric acid (GABA), an important, mostly inhibitory neurotransmitter in the central nervous system, into succinic semialdehyde.

Associated genes (1):
- abat (4-aminobutyrate aminotransferase): implicated via orthology, IEA based on ABAT (Hsa)

Identifier: DOID:0060174
Synonyms: 4 alpha aminobutyrate transaminase deficiency; GABA-transaminase deficiency; Gamma aminobutyrate transaminase deficiency; gamma aminobutyric acid transaminase deficiency; gamma-amino butyric acid transaminase deficiency
Parent terms: is a gamma-amino butyric acid metabolism disorder; is a amino acid metabolic disorder
